Organism: Homo sapiens
Source: Enrichr library Orphanet Augmented 2021
Set type: genes associated with a disease
Resource: http://www.orphadata.org/

Genes (102):
BUB1B DLGAP5 GINS1 NCAPD3 PARPBP RFC3 HMMR EZH2 TMPO CENPU CDC45 TROAP UHRF1 MELK DBF4 BRCA1 MND1 DEPDC1B NDC80 FANCD2 HJURP KNTC1 PLK4 SMC4 RFC4
ARHGAP11A RRM1 CDC6 DNA2 NUSAP1 BRIP1 ORC1 TICRR RAD51 MTFR2 SHCBP1 KNL1 ERCC6L MCM5 MAD2L1 FANCI CHEK1 ZNF367 ATAD2 WDR76 EXO1 HASPIN DTL MCM6 ASPM
CLSPN MCM4 BUB1 ESPL1 MCM2 NEIL3 CDCA2 KIF14 KIF2C POLQ TOP2A ESCO2 LCT BRCA2 STIL TPX2 FBXO5 OIP5 KIF20B RAD18 BLM NCAPG2 WDHD1 POLE2 KIF18A
RAD51AP1 MCM7 CCNA2 MCM3 NCAPG MKI67 RAD54L CDCA7 MYBL2 SGO1 HELLS KIF11 TTK CENPE NUF2 NCAPH RRM2 GTSE1 CENPF PRIM1 CKAP2L CIP2A CDCA8 GINS2 KIF15
SKA3 MCM10

Gene set: NON RARE IN EUROPE: Lactase non-persistence in adulthood ORPHA:319681
